Organism: Mus musculus
Source: miEAA, miRTarBase mature

microRNAs (16):
- mmu-miR-152-3p
- mmu-miR-148a-3p
- mmu-miR-3471
- mmu-miR-301b-3p
- mmu-miR-199a-5p
- mmu-miR-24-3p
- mmu-miR-148b-3p
- mmu-miR-362-5p
- mmu-miR-541-5p
- mmu-miR-377-3p
- mmu-miR-15a-5p
- mmu-miR-5124a
- mmu-miR-466m-3p
- mmu-miR-17-5p
- mmu-miR-692
- mmu-miR-466o-3p

microRNA set: Adam19
